Organism: Mus musculus
Source: singleCellBase
Tissue: Epithelium

Markers, PMID 30855280 (1):
Acta2

Markers, PMID 33378681 (4):
Col3a1 Fn1 Col1a1 Col1a2

Cell type: Fibroblasts, Epithelium
Papers: Endothelial miR-30c suppresses tumor growth via inhibition of TGF-beta-induced Serpine1 | Aging-Associated Alterations in Mammary Epithelia and Stroma Revealed by Single-Cell RNA Sequencing
